Praziquantel
Mus musculus, miEAA, SM2miR mature

microRNAs (2):
mmu-miR-155-5p, mmu-miR-146a-5p
